Phenotype: abnormal embryonic-extraembryonic boundary morphology
Species: Mus musculus
Database: Mouse Genome Informatics, Mammalian Phenotype annotations of single-gene genotypes
Description: any structural anomaly in the delineating tissue and the segregation between the embryo proper and extraembryonic tissues
Identifier: MP:0003890
Parent terms: is a abnormal embryo morphology
Child terms with annotated genes: embryonic-extraembryonic boundary constriction (15)

Genes whose perturbation gives this phenotype (20):
- Max (Max protein): Max<tm1Rdp>/Max<tm1Rdp> PMID:10640271
- Fgfr1 (fibroblast growth factor receptor 1): Fgfr1<Hspy>/Fgfr1<Hspy> PMID:21479780
- Palb2 (partner and localizer of BRCA2): Palb2<Gt(CG0691)Wtsi>/Palb2<Gt(CG0691)Wtsi> PMID:20484223
- Rac1 (Rac family small GTPase 1): Rac1<tm1Jms>/Rac1<tm1Jms> PMID:10030666
- Arc (activity regulated cytoskeletal-associated protein): Arc<tm1Amt>/Arc<tm1Amt> PMID:10727859
- Bmpr2 (bone morphogenetic protein receptor type 2): Bmpr2<tm1Kmi>/Bmpr2<tm1Kmi> PMID:10772805
- Gclc (glutamate-cysteine ligase, catalytic subunit): Gclc<tm1Mwl>/Gclc<tm1Mwl> PMID:10805773
- Smad4 (SMAD family member 4): Smad4<tm1Cxd>/Smad4<tm1Cxd> PMID:9520423; Smad4<tm1Mak>/Smad4<tm1Mak> PMID:9420335
- Tsg101 (tumor susceptibility gene 101): Tsg101<tm1Mak>/Tsg101<tm1Mak> PMID:11172041
- Cyc1 (cytochrome c-1): Cyc1<em1(IMPC)Bay>/Cyc1<em1(IMPC)Bay>
- l11Jus12: l11Jus12/l11Jus12 PMID:16466971
- Bmpr1a (bone morphogenetic protein receptor, type 1A): Bmpr1a<tm1Bhr>/Bmpr1a<tm1Bhr> PMID:8543149
- Zic3 (zinc finger protein of the cerebellum 3): Zic3<Ka>/Y PMID:23471918
- Brca1 (breast cancer 1, early onset): Brca1<tm1Mak>/Brca1<tm1Mak> PMID:8674108
- Trim33 (tripartite motif-containing 33): Trim33<tm1.2Los>/Trim33<tm1.2Los> PMID:20573697
- Hsd17b12 (hydroxysteroid (17-beta) dehydrogenase 12): Hsd17b12<Gt(A030E06)Wrst>/Hsd17b12<Gt(A030E06)Wrst> PMID:20130115
- Pou2f1 (POU domain, class 2, transcription factor 1): Pou2f1<tm1Cav>/Pou2f1<tm1Cav> PMID:20876643
- Smad2 (SMAD family member 2): Smad2<tm1Enl>/Smad2<tm1Enl> PMID:9655392
- Tfap2c (transcription factor AP-2, gamma): Tfap2c<tm1Will>/Tfap2c<tm1Will> PMID:12015300
- Hsp90b1 (heat shock protein 90, beta (Grp94), member 1): Hsp90b1<tm1Yarg>/Hsp90b1<tm1Yarg> PMID:17634284

Further genes annotated to more specific terms (14):
Apc, Foxa2, Foxh1, Gdf3, Hira, Htt, Ldb1, Lhx1, Nodal, Otx2, Plpp3, Strip1, Tln1, Yap1
